GO term: negative regulation of vascular permeability
Species: Macaca mulatta
Database: Gene Ontology annotations
Description: Any process that reduces the extent to which blood vessels can be pervaded by fluid.
Identifier: GO:0043116
Synonyms: down regulation of vascular permeability; down-regulation of vascular permeability; downregulation of vascular permeability
Parent terms: is a regulation of vascular permeability
Child terms with annotated genes: negative regulation of blood-brain barrier permeability (2)
Aspect: biological process
Evidence codes: IEA electronic annotation; ISS sequence or structural similarity

Genes annotated directly (2):
- PDE2A3: involved in, ISS
- RAMP2 (receptor activity modifying protein 2): involved in, IEA; ISS

Genes annotated directly: involved in, IEA (7):
CDC45, ANGPT1, PDE3A, PTPRJ, SLIT2, DDAH1, FERMT2

Further genes annotated to more specific terms (2):
SH3GL2, VEGFA
